Organism: Bos taurus
Source: Gene Ontology annotations
Aspect: biological process
Evidence codes: IEA electronic annotation

Genes annotated directly: involved in, IEA (6):
- FBP2 (fructose-bisphosphatase 2)
- GALM (galactose mutarotase)
- HK1 (hexokinase 1)
- HK2 (hexokinase 2)
- HK3 (hexokinase 3)
- HKDC1 (hexokinase domain containing 1)

Further genes annotated to more specific terms (73):
SORD, G6PD, GALK1, GALK2, CRTC2, PGK1, GDPGP1, GLB1L3, FUCA1, GOT1, PPARGC1A, SPSB1, GAPDH, GLB1, PCK1, PMM2, PKM, ADIPOQ, PGAM2, MAN2A2, TPI1, MDH2, MAN2C1, CRY1, GALT,
SLC25A13, GPI, LOC532207, FUOM, PGAM1, LOC107132586, LOC523503, PFKP, PCK2, GLB1L, G6PC1, SDS, ADPGK, LOC781835, GCK, KCNQ1, PFKM, CBR2, FBN1, LOC528518, HSD17B14, TKFC, MPI, MAN2B1, FPGT,
GALE, ALDOB, DCXR, MAN2A1, G6PC3, G6PC2, LOC613282, FUCA2, FBP1, KHK, CHST15, PFKL, FBN2, LRP5, ENO1, APOD, GAPDHS, SLC25A11, INS, OMA1, PC, GPD1, PMM1

GO term: hexose metabolic process
The chemical reactions and pathways involving a hexose, any monosaccharide with a chain of six carbon atoms in the molecule.
Identifier: GO:0019318
Synonyms: hexose metabolism
Parent terms: is a monosaccharide metabolic process
Child terms with annotated genes: fructose metabolic process (4); fucose metabolic process (5); glucose metabolic process (50); galactose metabolic process (9); mannose metabolic process (13); hexose biosynthetic process (24); hexose catabolic process (23)
